Organism: Drosophila melanogaster
Source: Gene Ontology annotations
Aspect: molecular function
Evidence codes: IBA biological aspect of ancestor; IDA direct assay

Genes annotated directly (2):
- CG42542 (uncharacterized protein): enables, IBA
- Prestin (prestin): enables, IDA PMID:22993075

Further genes annotated to more specific terms (66):
Orai wtrw EMRE Lfg pyx PMCA Trpgamma fwe SERCA Calx CG17167 Recs1 CG14743 CG33673 KaiR1D BI-1 brv3 CG13223 Or94b iav CG16868 Trpml Mics1 cac CG42638
GluRIIC TrpA1 GluRIIE Ca-alpha1D CG10470 CG1090 CG5348 Nmda1 Pkd2 Ca-alpha1T nompC Orco GluRIIB Ca-beta trp GluRIIA MCU stol Or7a brv2 Letm1 Or10a Itpr CG14744 CG30379
nan CG34430 Ca-Ma2d SPoCk Or98a CG12061 trpl RyR pain zyd stj GluRIID CG2076 brv1 Nckx30C CG12376

GO term: calcium ion transmembrane transporter activity
Enables the transfer of calcium (Ca) ions from one side of a membrane to the other.
Identifier: GO:0015085
Parent terms: is a metal ion transmembrane transporter activity
Child terms with annotated genes: calcium channel activity (56); P-type calcium transporter activity (3); calcium:monoatomic cation antiporter activity (13)
